protein localization to membrane
Schizosaccharomyces pombe, Gene Ontology annotations

A process in which a protein is transported to, or maintained in, a specific location in a membrane.

Identifier: GO:0072657
Synonyms: protein localisation in membrane; protein localization in membrane
Parent terms: is a intracellular protein localization; is a localization within membrane
Child terms with annotated genes: protein localization to nuclear inner membrane (2); protein import into peroxisome membrane (3); protein localization to plasma membrane (20); alpha helical protein insertion into mitochondrial outer membrane (3); beta barrel protein insertion into mitochondrial outer membrane (11)
Aspect: biological process
Evidence codes: IBA biological aspect of ancestor

Genes annotated directly (2):
- emp70 (EMP70 family endosomal transport protein Emp70): involved in, IBA
- myr1 (N-myristoyltransferase 1): involved in, IBA

Further genes annotated to more specific terms (39):
apl2, apl4, apm1, bch1, bet4, chc1, cpp1, cwg2, cwp1, fhn1, gea1, gpp74, grp1, grp2, mdm10, mim1, mim2, mtx1, mtx2, nup155, nup44, pex16, pex19, pex3, ptb1,
rga7, sam50, sec18, tim10, tim9, tom20, tom40, tom5, tom6, tom7, tom70, vas2, vps35, ypt3
